Organism: Homo sapiens
Source: GTRD 20.06 (part 3 of 4)
Method: at least one ChIP-seq meta-cluster of the factor in the promoter, -1000 to +100 bp from the transcription start site

Bound genes, continued:
INTS1, INTS10, INTS11, INTS13, INTS14, INTS15, INTS2, INTS3, INTS4, INTS5, INTS6, INTS6-AS1, INTS6L, INTS6L-AS1, INTS7, INTS8, INTS9, INTU, INVS, IPMK, IPO11, IPO13, IPO4, IPO5, IPO7,
IPO8, IPO9-AS1, IPPK, IQANK1, IQCC, IQCE, IQCH-AS1, IQCN, IQGAP1, IQGAP2, IQGAP2-AS1, IQGAP3, IQSEC1, IQSEC2, IQUB, IRAG1-AS1, IREB2, IRF1, IRF2, IRF2-DT, IRF2BP1, IRF2BP2, IRF2BPL, IRF3, IRGQ,
IRS2, ISG15, ISG20, ISG20L2, ISL2, ISLR2, IST1, ITFG1, ITFG2-AS1, ITGA2B, ITGA3, ITGA5, ITGA7, ITGA9-AS1, ITGAM, ITGAV, ITGAX, ITGB1, ITGB1-DT, ITGB4, ITGB8, ITK, ITM2C, ITPK1, ITPKA,
ITPR1, ITPR1-DT, ITPR2, ITPR3, ITPRID2, ITPRIPL2, ITSN1, ITSN2, IVNS1ABP, IZUMO1, JADE1, JADE2, JAG2, JAGN1, JAK1, JAKMIP1, JAKMIP1-DT, JAKMIP2, JARID2, JARID2-AS1, JMJD1C-AS1, JMJD4, JMJD6, JOSD1, JOSD2,
JPH1, JPH4, JPT1, JPT2, JPX, JRK, JRKL, JSRP1, JTB, JTB-DT, JUN, JUNB, JUND, JUP, KANK2, KANSL1, KANSL1-AS1, KANSL1L, KANSL3, KASH5, KAT2A, KAT2B, KAT5, KAT6A, KAT6B,
KAT7, KAT8, KATNA1, KATNAL2, KATNB1, KATNBL1, KATNIP, KAZALD1, KAZALD1-DT, KAZN, KBTBD2, KBTBD3, KBTBD4, KBTBD6, KBTBD6-DT, KBTBD7, KCMF1, KCNAB1, KCNAB2, KCNB1, KCNC3, KCNE3, KCNG3, KCNH1, KCNH2,
KCNH4, KCNH6, KCNH8, KCNIP1-AS1, KCNIP2, KCNIP2-AS1, KCNJ11, KCNJ2, KCNJ5-AS1, KCNJ6, KCNJ8, KCNK1, KCNK12, KCNK3, KCNN1, KCNN3, KCNQ1, KCNQ1OT1, KCNQ2, KCNQ4, KCNS2, KCNT1, KCP, KCTD10, KCTD11,
KCTD13, KCTD14, KCTD15, KCTD18, KCTD19, KCTD2, KCTD21-AS1, KCTD3, KCTD9, KDM1A, KDM2A, KDM2B, KDM3A, KDM3B, KDM4A, KDM4B, KDM4D, KDM5B, KDM5C, KDM6A, KDM6B, KDM7A, KDM7A-DT, KEAP1, KEL,
KHDC4, KHDRBS1, KHNYN, KHSRP, KIAA0040, KIAA0232, KIAA0319, KIAA0319L, KIAA0825, KIAA0930, KIAA1143, KIAA1191, KIAA1586, KIAA2013, KICS2, KIF13B, KIF15, KIF17, KIF18A, KIF18B, KIF1B, KIF1C, KIF21A, KIF21B, KIF22,
KIF27, KIF2A, KIF5A, KIF7, KIF9, KIFAP3, KIFBP, KIFC2, KIFC3, KIRREL2, KIRREL3, KIZ, KLC1, KLC2, KLC4, KLF1, KLF10, KLF11, KLF13, KLF16, KLF2, KLF2-DT, KLF3, KLF4, KLF6,
KLF7, KLHDC3, KLHDC4, KLHDC7A, KLHDC8A, KLHDC8B, KLHDC9, KLHL12, KLHL18, KLHL20, KLHL21, KLHL24, KLHL25, KLHL26, KLHL27, KLHL28, KLHL29, KLHL32, KLHL4, KLHL42, KLHL5, KLHL7, KLHL8, KLK1, KLK13,
KLK2, KLLN, KLRK1-AS1, KMT2A, KMT2B, KMT2C, KMT2D, KMT2E, KMT5A, KMT5B, KMT5C, KNDC1, KNL1, KNSTRN, KNTC1, KPNA1, KPNA2, KPNA4, KPNA6, KPNB1, KPNB1-DT, KPTN, KRABD2, KRABD3, KRAS,
KRCC1, KREMEN2, KRI1, KRIT1, KRT10, KRT10-AS1, KRT18, KRT18P3, KRT19, KRT222, KRT7, KRT7-AS, KRT77, KRT8, KRT8P12, KRTAP2-4, KRTAP5-AS1, KRTCAP3, KRTDAP, KSR1, KXD1, L1CAM, L2HGDH, L3MBTL3, LACTB,
LACTB2, LAIR1, LAMA5, LAMB4, LAMC1, LAMP1, LAMTOR1, LAMTOR2, LAMTOR3, LAMTOR4, LAMTOR5-AS1, LANCL2, LAPTM4A, LAPTM4B, LARGE1, LARGE2, LARP1, LARP4, LARP7, LARS1, LARS2, LAS1L, LASP1, LAT2, LATS1,
LATS2, LAX1, LBHD1, LBR, LBX2-AS1, LCA5L, LCAT, LCIIAR, LCOR, LCORL, LCTL, LDB1, LDHA, LDHB, LDHD, LDLR, LDLRAP1, LEF1, LEFTY2, LEKR1, LEMD1, LEMD2, LEMD3, LENEP, LENG1,
LENG8, LENG9, LEO1, LEPR, LEPROT, LETM1, LETM2, LFNG, LGALS1, LGALS12, LGALS2, LGALS8, LGI4, LGR4, LHFPL2, LHFPL4, LHFPL5, LHPP, LHX1, LHX4, LIFR, LIFR-AS1, LIG1, LIG3, LIG4,
LILRA1, LILRA2, LIMA1, LIMD1, LIMK1, LIMS1, LIN28A, LIN28B, LIN37, LIN52, LIN54, LIN7B, LIN7C, LIN9, LINC-PINT, LINC00028, LINC00240, LINC00348, LINC00466, LINC00467, LINC00491, LINC00540, LINC00570, LINC00620, LINC00628,
LINC00629, LINC00667, LINC00668, LINC00689, LINC00847, LINC00850, LINC00853, LINC00857, LINC00858, LINC00863, LINC00869, LINC00881, LINC00885, LINC00926, LINC00933, LINC00941, LINC00958, LINC00964, LINC00989, LINC01012, LINC01018, LINC01056, LINC01089, LINC01097, LINC01098,
LINC01116, LINC01124, LINC01126, LINC01128, LINC01132, LINC01144, LINC01145, LINC01194, LINC01215, LINC01229, LINC01257, LINC01275, LINC01287, LINC01353, LINC01366, LINC01376, LINC01391, LINC01399, LINC01409, LINC01433, LINC01436, LINC01482, LINC01484, LINC01485, LINC01494,
LINC01547, LINC01558, LINC01586, LINC01600, LINC01606, LINC01619, LINC01623, LINC01625, LINC01703, LINC01732, LINC01778, LINC01815, LINC01816, LINC01843, LINC01876, LINC01929, LINC01970, LINC01973, LINC02018, LINC02029, LINC02048, LINC02068, LINC02093, LINC02128, LINC02175,
LINC02202, LINC02210, LINC02210-CRHR1, LINC02268, LINC02288, LINC02289, LINC02367, LINC02387, LINC02412, LINC02453, LINC02454, LINC02476, LINC02482, LINC02525, LINC02572, LINC02577, LINC02593, LINC02608, LINC02609, LINC02613, LINC02615, LINC02691, LINC02709, LINC02722, LINC02723,
LINC02724, LINC02733, LINC02739, LINC02757, LINC02762, LINC02764, LINC02772, LINC02777, LINC02846, LINC02870, LINC02882, LINC02901, LINC02961, LINC02965, LINC02971, LINC02980, LINC02983, LINC03009, LINC03011, LINC03023, LINC03050, LINC03143, LINC03146, LINC03235, LINGO1,
LINS1, LIPC, LIPT1, LIX1L, LLGL2, LMAN1, LMAN2L, LMBR1, LMBRD1, LMBRD2, LMF1, LMF2, LMLN, LMNA, LMNTD2, LMTK2, LMTK3, LNC-LBCS, LNCATV, LNCMB1, LNCOC1, LNP1, LNPEP, LNPK, LNX1,
LNX1-AS2, LNX2, LOC100128052, LOC100130357, LOC100130612, LOC100131496, LOC100287808, LOC100289230, LOC100419928, LOC100506235, LOC100507053, LOC100507250, LOC100652758, LOC100996437, LOC101926907, LOC101927495, LOC101927572, LOC101927588, LOC101927608, LOC101927702, LOC101927708, LOC101927993, LOC101928053, LOC101928093, LOC101928295,
LOC101928525, LOC101929270, LOC101929566, LOC101929609, LOC101929657, LOC102723305, LOC102723324, LOC102724135, LOC102724159, LOC105369167, LOC105369187, LOC105369728, LOC105370103, LOC105370489, LOC105370777, LOC105371062, LOC105371734, LOC105371773, LOC105372253, LOC105372295, LOC105372430, LOC105372480, LOC105372705, LOC105372725, LOC105374593,
LOC105374655, LOC105374901, LOC105375523, LOC105375743, LOC105376892, LOC105376944, LOC105377134, LOC105378289, LOC105379327, LOC107984643, LOC107984948, LOC107985020, LOC107986208, LOC122455340, LOC124900193, LOC124900217, LOC124900275, LOC124900291, LOC124900316, LOC124900414, LOC124900430, LOC124900557, LOC124900922, LOC124901355, LOC124901405,
LOC124901582, LOC124902439, LOC124902629, LOC124903031, LOC124903629, LOC124903670, LOC124903852, LOC124904039, LOC124904154, LOC124904522, LOC124904535, LOC124904544, LOC124904631, LOC124904634, LOC124904642, LOC124904695, LOC124904769, LOC124904795, LOC124904890, LOC124904917, LOC124905092, LOC124905173, LOC124906209, LOC124906712, LOC124907725,
LOC127814295, LOC388248, LOC388282, LOC642361, LOC645967, LOC729732, LOC730098, LONP1, LONRF1, LONRF3, LOXL2, LOXL3, LPCAT4, LPGAT1, LPGAT1-AS1, LPIN1, LPXN, LRATD1, LRBA, LRCH1, LRCH4, LRFN4, LRG1, LRIG1, LRP1,
LRP10, LRP11, LRP12, LRP2BP, LRP5, LRP5L, LRP6, LRPAP1, LRR1, LRRC20, LRRC23, LRRC24, LRRC27, LRRC3, LRRC3-DT, LRRC36, LRRC37A6P, LRRC37B, LRRC40, LRRC41, LRRC42, LRRC45, LRRC46, LRRC4B, LRRC4C,
LRRC51, LRRC7, LRRC71, LRRC74B, LRRC75A, LRRC8B, LRRC8C, LRRC8C-DT, LRRC8D, LRRCC1, LRRFIP1, LRRFIP2, LRRIQ3, LRTM2, LRWD1, LSM1, LSM10, LSM14A, LSM14B, LSM2, LSM5, LSR, LSS, LTA4H, LTAP1,
LTBP2, LTBP3, LTBP4, LTBR, LTK, LUC7L2, LUC7L3, LUZP1, LYL1, LYN, LYNX1, LYPLA1, LYPLA2, LYPLAL1, LYPLAL1-DT, LYRM1, LYRM7, LYRM9, LYSET, LYSMD1, LYSMD2, LYSMD3, LZIC, LZTR1, LZTS2,
M1AP, MACC1, MACF1, MACO1, MACROD1, MACROH2A1, MAD1L1, MAD2L1BP, MAD2L2, MADCAM1, MADD, MAEL, MAFA, MAFK, MAFTRR, MAG, MAGEA1, MAGEA12, MAGEB1, MAGEC2, MAGED1, MAGED2, MAGEF1, MAGEH1, MAGI1,
MAGI3, MAGIX, MAJIN, MAK, MAK16, MALAT1, MAML2, MAML3, MAMSTR, MAN1A1, MAN1A2, MAN1C1, MAN2A2, MAN2B2, MAN2C1, MANEA, MANEA-DT, MANSC1, MAP1A, MAP1B, MAP1LC3B, MAP2K1, MAP2K2, MAP2K5, MAP2K5-DT,
MAP2K7, MAP3K1, MAP3K11, MAP3K12, MAP3K2, MAP3K2-DT, MAP3K20, MAP3K21, MAP3K3, MAP3K4-AS1, MAP3K5, MAP3K6, MAP3K7, MAP3K9, MAP3K9-DT, MAP4K1, MAP4K2, MAP4K3, MAP4K3-DT, MAP4K4, MAP4K5, MAP7D1, MAPK1, MAPK12, MAPK13,
MAPK14, MAPK15, MAPK1IP1L, MAPK3, MAPK6, MAPK6-DT, MAPK7, MAPK8IP1, MAPK8IP2, MAPK9-DT, MAPKAPK2, MAPKAPK3, MAPKAPK5, MAPKAPK5-AS1, MAPKBP1, MAPRE2, MARCHF1, MARCHF2, MARCHF3, MARCHF4, MARCHF6, MARCHF6-DT, MARCHF7, MARCHF8, MARCHF9,
MARCKS, MARF1, MARK2, MARK2P19, MARK4, MARS1, MARS2, MASP1, MAST1, MAST2, MAST3, MAST4, MASTL, MAT1A, MAT2A, MAT2B, MATCAP1, MATCAP2, MATN1, MATR3, MAU2, MAX, MAZ, MBD3L1, MBD5,
MBD6, MBIP, MBLAC2, MBNL1, MBNL3, MBOAT2, MBOAT7, MBTPS2, MC1R, MCAM, MCC, MCCC1, MCF2L, MCFD2, MCIDAS, MCL1, MCM3AP, MCM3AP-AS1, MCM4, MCM5, MCM6, MCM7, MCM9, MCMBP, MCOLN1,
MCRIP1, MCRIP2, MCRS1, MCTS1, MCUB, MDC1, MDH1, MDK, MDM2, MDM4, ME1, MEA1, MEAF6, MECOM, MECP2, MECR, MED10, MED12, MED13, MED13L, MED15, MED16, MED19, MED21, MED22,
MED23, MED24, MED26, MED28, MED28-DT, MED29, MED31, MED6, MED7, MED8, MED9, MEF2A, MEF2C, MEF2C-AS1, MEF2D, MEGF11, MEGF6, MEIOB, MEIS1, MEIS2, MELK, MEMO1, MEMO1P4, MEN1, MEPCE,
MESD, MESP2, MET, METAP1, Metazoa_SRP, METRN, METRNL, METTL1, METTL14, METTL14-DT, METTL15, METTL23, METTL25, METTL25B, METTL2B, METTL3, METTL5, METTL6, METTL8, METTL9, MEX3B, MEX3C, MFAP3, MFAP4, MFGE8,
MFN2, MFSD11, MFSD12, MFSD6, MFSD8, MGA, MGAT1, MGAT2, MGAT3, MGAT4B, MGAT5, MGAT5B, MGC16275, MGME1, MGRN1, MGST3, MHENCR, MIA3, MIAT, MIB1, MICAL1, MICAL2, MICAL3, MICALL1, MICB,
MICOS10, MICOS10-DT, MICOS13, MICU1, MID1IP1, MIDEAS, MIDN, MIEF1, MIEN1, MIER1, MIGA2, MILR1, MINCR, MINDY1, MINK1, MIR1265, MIR1302-3, MIR130AHG, MIR132, MIR142HG, MIR145, MIR146B, MIR1470, MIR148A, MIR1538,
MIR17HG, MIR191, MIR1915, MIR193BHG, MIR194-1, MIR194-2HG, MIR196A1, MIR199B, MIR2052HG, MIR2113HG, MIR212, MIR223HG, MIR22HG, MIR30B, MIR3143, MIR3154, MIR3181, MIR3188, MIR3189, MIR3190, MIR34B, MIR34C, MIR3613, MIR3667HG, MIR3678,
MIR3681HG, MIR3684, MIR3912, MIR3913-1, MIR3936HG, MIR425, MIR4258, MIR4270, MIR4425, MIR4441, MIR4466, MIR4470, MIR4487, MIR4492, MIR4505, MIR4512, MIR4515, MIR4536-1, MIR4638, MIR4645, MIR4664, MIR4672, MIR4674, MIR4706, MIR4710,
MIR4727, MIR4729, MIR4733, MIR4733HG, MIR4736, MIR4754, MIR4757, MIR4766, MIR4999, MIR5087, MIR5189, MIR548AL, MIR548AW, MIR548XHG, MIR5689HG, MIR5696, MIR584, MIR6089, MIR6090, MIR616, MIR638, MIR6781, MIR6790, MIR6821, MIR6853,
MIR6892, MIR7-3, MIR7-3HG, MIR7155, MIR7845, MIR9-1HG, MIR9-3HG, MIR933, MIRLET7I, MIS12, MISP3, MITD1, MITF, MKKS, MKLN1, MKLN1-AS, MKNK1, MKNK2, MKRN1, MKRN2, MKRN3, MKS1, MLC1, MLF2, MLKL,
MLLT1, MLLT10, MLLT6, MLXIP, MMACHC, MME, MMGT1, MMP11, MMP15, MMRN2, MMS22L, MMUT, MND1, MNMIP1, MNT, MNX1, MOB1A, MOB1B, MOB3A, MOB3C, MOB4, MOCS1, MOCS3, MOGAT3, MON1A,
MON1B, MORC2, MORF4L1, MORF4L2, MORN1, MOV10, MPC1, MPC2, MPDU1, MPDU1-AS1, MPDZ, MPG, MPI, MPLKIP, MPND, MPP2, MPP3, MPRIP, MPV17, MPV17L2, MPZ, MPZL1, MR1, MRFAP1, MRFAP1L1,
MRFAP1L2, MRGPRG-AS1, MRM1, MRM3, MROH1, MROH6, MROH8, MRPL1, MRPL10, MRPL11, MRPL14, MRPL16, MRPL17, MRPL18, MRPL19, MRPL2, MRPL20, MRPL20-AS1, MRPL21, MRPL24, MRPL27, MRPL28, MRPL3, MRPL30, MRPL36,
MRPL37, MRPL38, MRPL39, MRPL40, MRPL45, MRPL46, MRPL49, MRPL52, MRPL53, MRPL54, MRPL58, MRPL9, MRPS10, MRPS11, MRPS12, MRPS14, MRPS15, MRPS18A, MRPS18B, MRPS2, MRPS22, MRPS23, MRPS24, MRPS25, MRPS31,
MRPS31P5, MRPS33, MRPS35, MRPS6, MRRF, MRTFA, MRTFB, MS4A3, MSANTD2, MSANTD2-AS1, MSANTD3, MSH2, MSH3, MSH5, MSH5-SAPCD1, MSH6, MSI1, MSI2, MSL1, MSL2, MSL3, MSLNL, MSMP, MSN, MSRB1,
MSRB2, MST1, MST1L, MST1R, MSTO1, MT-CO1, MT-TA, MT-TC, MT-TH, MT-TL2, MT-TN, MT-TQ, MT-TS2, MT-TW, MT-TY, MTA2, MTA3, MTCH1, MTCH2, MTCL1, MTCO2P12, MTCO3P12, MTCP1, MTERF1, MTERF4,
MTF1, MTF2, MTFR1L, MTFR2, MTG1, MTHFD1L, MTHFD2L, MTHFR, MTHFSD, MTIF2, MTMR1, MTMR11, MTMR12, MTMR14, MTMR3, MTMR4, MTNAP1, MTND5P11, MTND6P4, MTO1, MTPAP, MTPN, MTR, MTRES1, MTRF1,
MTRF1L, MTSS2, MTTP, MTURN, MTX1, MTX2, MUC1, MUC12-AS1, MUC3A, MUCL1, MUCL3, MUS81, MVB12A, MX1, MXD1, MXD4, MXI1, MXRA7, MXRA8, MYADM, MYB, MYBL1, MYCBP2, MYCL, MYEF2,
MYH7B, MYH9, MYH9-DT, MYL12-AS1, MYL12B, MYL4, MYL6B, MYL9, MYLIP, MYNN, MYO15B, MYO18B, MYO1A, MYO1C, MYO1D, MYO1F, MYO3B-AS1, MYO5B, MYO7A, MYO9A, MYOM1, MYOM3, MYRF, MYRFL, MYSM1,
MZB1, MZF1, MZT2A, MZT2B, N4BP2, N4BP2L2, N4BP3, NAA10, NAA11, NAA15, NAA35, NAA38, NAA40, NAA50, NAA60, NAALAD2, NAB1, NAB2, NABP1, NACC1, NACC2, NADK, NADK2, NADSYN1, NAE1,
NAGLU, NAIF1, NALF1, NALT1, NAMPT, NANOS1, NANOS3, NAP1L1, NAPA, NAPB, NAPEPLD, NAPSA, NARF, NARF-AS2, NARS2, NASP, NAT10, NAT14, NAT9, NATD1, NAV1, NAV2, NBAS, NBEAL1, NBN,
NBPF1, NBPF19, NBPF25P, NCAPD3, NCAPG, NCAPG2, NCAPH, NCAPH2, NCBP1, NCBP2, NCBP2AS2, NCBP2L, NCBP3, NCDN, NCK1-DT, NCK2, NCKAP1, NCKAP5L, NCLN, NCOA2, NCOA3, NCOA4, NCOA5, NCOA6, NCOA7,
NCOR1, NCOR2, NCR3, NCSTN, NDC1, NDE1, NDFIP1, NDRG1, NDRG2, NDRG3, NDST1, NDST2, NDUFA10, NDUFA11, NDUFA2, NDUFA5, NDUFA5P7, NDUFA6-DT, NDUFA7, NDUFAB1, NDUFAF3, NDUFAF4, NDUFAF6, NDUFB1, NDUFB11,
NDUFB2, NDUFB2-AS1, NDUFB6, NDUFB9, NDUFC1, NDUFC2, NDUFC2-KCTD14, NDUFS2, NDUFS3, NDUFS6, NDUFS7, NDUFS8, NDUFV1, NDUFV1-DT, NDUFV2, NDUFV2-AS1, NDUFV3, NEAT1, NEBL, NECAB2, NECAB3, NECAP1, NECAP2, NECTIN1, NECTIN2,
NEDD4, NEDD4L, NEDD8, NEDD8-MDP1, NEIL2, NEK1, NEK5, NEK6, NEK7, NEK9, NELFA, NELFB, NELFE, NEMP1, NEMP2, NEMP2-DT, NENF, NEO1, NETO2, NEU1, NEURL1, NEURL2, NEURL4, NEUROD2, NEUROD4,
NEXN, NF1, NF2, NFASC, NFAT5, NFATC1, NFATC2, NFATC3, NFATC4, NFE2, NFE2L1, NFE2L1-DT, NFE2L2, NFE4, NFIA, NFIB, NFIL3, NFIX, NFKB1, NFKB2, NFKBIA, NFKBIB, NFKBID, NFKBIL1, NFKBIZ,
NFRKB, NFXL1, NFYA, NFYC, NGDN, NGEF, NGLY1, NHERF1, NHERF2, NHLH1, NHLRC2, NHLRC4, NHSL1, NIBAN1, NIBAN2, NIFK, NIFK-AS1, NIP7, NIPA1, NIPA2, NIPAL3, NIPBL, NIPSNAP1, NIPSNAP2, NISCH,
NIT1, NKAIN1, NKAP, NKG7, NKILA, NKIRAS1, NKIRAS2, NKPD1, NKTR, NKX3-2, NLE1, NLK, NLRX1, NMD3, NME1, NME1-NME2, NME3, NME6, NMI, NMNAT1, NMT1, NMT2, NMU, NMUR1, NNMT,
NNT, NOC4L, NOCT, NOL12, NOL3, NOL4L, NOL8, NOL9, NONO, NOP10, NOP14, NOP16, NOP35P1, NOP53, NOP56, NOP9, NOPCHAP1, NORAD, NOS1AP, NOS2P4, NOS3, NOSIP, NOSTRIN, NOTCH1, NOTCH4,
NOTUM, NOXO1, NPAS1, NPAT, NPDC1, NPEPPS, NPEPPSP1, NPIPB2, NPL, NPLOC4, NPM1, NPM2, NPPB, NPR1, NPRL2, NPRL3, NPW, NQO1, NQO1-DT, NR0B2, NR1D1, NR1D2, NR1H2, NR1H3, NR2C1,
NR2C2, NR2F1, NR2F1-AS1, NR2F2, NR2F6, NR3C1, NR3C2, NR4A1, NR4A2, NR4A3, NR6A1, NRAS, NRAV, NRBP1, NRBP2, NRDC, NRF1, NRGN, NRIP1, NRIP3, NRIP3-DT, NRL, NRROS, NRSN2, NRSN2-AS1,
NRXN2, NSD1, NSD2, NSD3, NSFL1C, NSL1, NSMAF, NSMCE1-DT, NSMCE2, NSMF, NSRP1, NSUN4, NSUN5, NSUN6, NT5C, NT5C2, NT5C3A, NT5C3B, NT5DC2, NTAN1, NTAQ1, NTHL1, NTMT1, NTPCR, NTRK1,
NUB1, NUBP1, NUCB1, NUCB1-AS1, NUCB2, NUCKS1, NUCLEOLIN, NUDCD1, NUDCD3, NUDT12, NUDT13, NUDT16-DT, NUDT3, NUDT4, NUDT6, NUDT8, NUDT9, NUF2, NUMA1, NUMBL, NUP107, NUP153, NUP155, NUP160, NUP210,
NUP210L, NUP214, NUP37, NUP42, NUP43, NUP54, NUP58, NUP62, NUP85, NUP93, NUP93-DT, NUP98, NUPR1, NUS1, NUTF2, NUTM1, NUTM2A-AS1, NUTM2B-AS1, NVL, NXN, NXNL2, NXPH4, NXT1, NXT2, NYAP1,
OARD1, OASL2P, OAZ1, OAZ2, OAZ3, OBSL1, OCEL1, OCIAD1, ODAD1, ODAD3, ODAD4, ODC1, ODR4, OGA, OGFOD1, OGFOD3, OGFR, OGG1, OGT, OLFM2, OPA1, OPLAH, OPN3, OPRL1, OR51E1,
ORAI3, ORC2, ORC3, ORC4, ORMDL1, ORMDL3, OSBP, OSBP2, OSBPL5, OSBPL6, OSBPL7, OSBPL8, OSBPL9, OSER1, OSER1-DT, OSGEP, OSMR, OSR2, OST4, OTOP2, OTUB1, OTUB2, OTUD1, OTUD3, OTUD4,
OTUD5, OTUD6B, OTUD6B-AS1, OTUD7A, OTUD7B, OTX1, OVOS2P, OXCT1, OXSM, OXSR1, P2RX1, P2RX6, P2RY11, P3H4, P4HA2, P4HB, P4HTM, PABIR2, PABPC1, PABPC1L, PABPC4, PABPC4L, PABPN1, PACC1, PACRG,
PACS1, PACS2, PADI2, PAEPP1, PAF1, PAFAH1B1, PAFAH1B2, PAFAH1B3, PAFAH2, PAG1, PAGR1, PAICS, PAIP1, PAIP2, PAIP2B, PAK1, PAK1IP1, PAK2, PAK4, PALB2, PALM, PALM3, PALS1, PALS2, PAN2,
PAN3, PANK1-AS1, PANK2, PANK3, PANK4, PANX1, PANX2, PAOX, PAPSS1, PAQR3, PAQR4, PAQR9, PAQR9-AS1, PARAIL, PARK7, PARL, PARN, PARP1, PARP10, PARP11, PARP12, PARP16, PARP3, PARP4, PARP6,
PARP8, PARPBP, PARVB, PASD1, PASK, PATL1-DT, PATL2, PATZ1, PAX8, PAX8-AS1, PAXBP1, PAXBP1-AS1, PAXIP1, PAXIP1-DT, PBK, PBLD, PBX1, PBX2, PBX3, PBX4, PBXIP1, PC, PCAT7, PCBP1, PCBP1-AS1,
PCBP2, PCBP3, PCBP4, PCCB, PCDH1, PCDH9, PCDHB9, PCED1B, PCF11, PCGF2, PCGF3, PCGF5, PCID2, PCK2, PCM1, PCNA, PCNT, PCNX3, PCNX4, PCNX4-DT, PCOLCE, PCSK4, PCSK6, PCSK6-AS1, PCSK7,
PCTP, PCYOX1, PDAP1, PDCD11, PDCD2, PDCD6, PDCL, PDCL3, PDE11A, PDE2A, PDE3B, PDE4A, PDE4C, PDE6D, PDE7A, PDE8A, PDE9A, PDF, PDGFA, PDGFRA, PDGFRB, PDHA1, PDHX, PDIA3, PDIA5,
PDK1, PDK3, PDK4, PDLIM1, PDLIM2, PDLIM3, PDLIM5, PDLIM7, PDP1, PDP2, PDPK1, PDPR2P, PDRG1, PDS5A, PDS5B, PDXDC1, PDXK, PDZD2, PDZD8, PEA15, PEAK1, PEAK3, PEBP4, PECAM1, PECR,
PEDS1, PEDS1-UBE2V1, PEG10, PELATON, PELI2, PELI3, PELP1, PELP1-DT, PEMT, PEPD, PER1, PES1, PET100, PEX1, PEX10, PEX11B, PEX12, PEX13, PEX26, PEX3, PEX5, PEX6, PFDN2, PFDN4, PFDN6,
PFKFB2, PFKFB3, PFKFB3-AS1, PFKL, PFKM, PFKP, PFN1, PFN2, PFN4, PGAM1P5, PGAM5, PGAP1, PGAP2, PGAP6, PGBD1, PGBD5, PGC, PGK1, PGLS-DT, PGM2L1, PGM3, PGP, PGPEP1, PGRMC2, PGS1,
PHACTR1, PHACTR2, PHB1, PHB2, PHC2, PHC3, PHF1, PHF10, PHF11, PHF12, PHF13, PHF14, PHF19, PHF2, PHF21A, PHF23, PHF3, PHF8, PHKB, PHKG2, PHLDA1, PHLDB1, PHLPP1, PHPT1, PHRF1,
PHTF1, PHTF2, PI16, PI4KB, PIAS1, PIAS2, PIAS3, PICALM, PICART1, PIDD1, PIERCE1, PIERCE2, PIEZO1, PIF1, PIGB, PIGBOS1, PIGG, PIGL, PIGP, PIGQ, PIGT, PIGU, PIGV, PIGX, PIH1D1,
PIK3AP1, PIK3C2B, PIK3C3, PIK3CA, PIK3CA-DT, PIK3CB, PIK3CD, PIK3IP1, PIK3R1, PIK3R2, PIK3R3, PIKFYVE, PIM1, PIM3, PIMREG, PIN1, PIN1-DT, PINX1, PIP4K2A, PIP4K2B, PIP4K2C, PIP4P2, PIP5K1C, PIP5KL1, PIPOX,
PIR, PISD, PITPNA, PITPNM1, PITRM1, PITX1, PIWIL4, PJA2, PJVK, PKD1L2, PKD2, PKDCC, PKIB, PKM, PKMYT1, PKN1, PKN2-AS1, PKNOX2, PKNOX2-DT, PKP3, PKP4, PLA2G12A, PLA2G15, PLA2G4C, PLA2G6,
PLAAT3, PLAAT5, PLAC9, PLAG1, PLAU, PLAUR, PLBD2, PLCB2, PLCB3, PLCD1, PLCD3, PLCG1, PLCG1-AS1, PLCL2, PLCXD1, PLD3, PLEC, PLEKHA1, PLEKHA2, PLEKHA5, PLEKHA6, PLEKHA7, PLEKHA8, PLEKHB1, PLEKHF2,
PLEKHG2, PLEKHG4, PLEKHG5, PLEKHH3, PLEKHM3, PLEKHO1, PLEKHO2, PLIN2, PLK1, PLK3, PLOD3, PLPBP, PLPP3, PLPPR3, PLS1, PLSCR1, PLSCR2, PLTP, PLXDC1, PLXNA2, PLXNB1, PLXNB2, PLXND1, PMEL, PMEPA1,
PMF1, PMF1-BGLAP, PMM1, PMPCA, PMS1, PMS2, PNCK, PNKD, PNKP, PNMA1, PNMA8A, PNMT, PNN, PNPLA1, PNPLA3, PNPLA6, PNPLA8, PNPT1, PNRC1, PNRC2, POC1A, POC1B-GALNT4, POC5, PODNL1, PODXL,
PODXL2, POFUT2, POFUT3, POGK, POGLUT1, POGZ, POLB, POLD1, POLD4, POLE, POLE3, POLE4, POLH, POLK, POLL, POLM, POLN, POLR1A, POLR1B, POLR1C, POLR1G, POLR1H, POLR1HASP, POLR2F, POLR2F-AS1,
POLR2G, POLR2H, POLR2I, POLR2J, POLR2J2, POLR2J2-UPK3BL1, POLR2J3-UPK3BL2, POLR2J4, POLR2M, POLR3E, POLR3G, POLR3GL, POLR3H, POLR3K, POM121, POMGNT1, POMGNT2, POMT1, POMT2, POMZP3, PON2, POP1, POP4, POP7, PORCN,
PORCN-DT, POU2F1, POU3F2, POU6F1, POU6F2, PPA2, PPAN, PPAN-P2RY11, PPARA, PPARD, PPARGC1B, PPAT, PPCDC, PPFIA1, PPFIA3, PPFIA4, PPFIBP1, PPFIBP2, PPHLN1, PPIA, PPIC, PPID, PPIE, PPIF, PPIG,
PPIH, PPIL4, PPIP5K2, PPM1A, PPM1B, PPM1D, PPM1E, PPM1F, PPM1G, PPM1H, PPM1N, PPME1, PPOX, PPP1CB, PPP1CC, PPP1R10, PPP1R11, PPP1R12A, PPP1R12A-AS1, PPP1R12B, PPP1R12C, PPP1R13B, PPP1R13B-DT, PPP1R13L, PPP1R14B,
PPP1R14B-AS1, PPP1R15A, PPP1R16A, PPP1R18, PPP1R1C, PPP1R2, PPP1R21, PPP1R35-AS1, PPP1R37, PPP1R3D, PPP1R3E, PPP1R3F, PPP1R3G, PPP1R7, PPP1R8, PPP2CA, PPP2R1A, PPP2R1B, PPP2R2A, PPP2R2D, PPP2R3B, PPP2R5A, PPP2R5B, PPP2R5C, PPP2R5CP,
PPP2R5E, PPP3CA, PPP3CA-DT, PPP3CB, PPP3CB-AS1, PPP3CC, PPP4C, PPP4R1, PPP4R2, PPP4R3B, PPP4R3B-DT, PPP4R4, PPP5C, PPP5D1P, PPP6C, PPP6R1, PPP6R3, PPT2, PPT2-EGFL8, PQBP1, PRAC1, PRAC2, PRAME, PRAME-AS, PRANCR,
PRCC, PRDM1, PRDM10, PRDM10-DT, PRDM11, PRDM15, PRDM9, PRDX1, PRDX2, PRDX4, PRDX5, PREB, PRELID1, PRELID3B, PRELID3BP5, PREPL, PRF1, PRICKLE3, PRIM1, PRIM2, PRIMPOL, PRKAA1, PRKAB2, PRKACA, PRKAG1,
PRKAR1A, PRKAR1B, PRKAR1B-AS1, PRKAR2B, PRKCA, PRKCE, PRKCG, PRKCH, PRKCI, PRKCQ-AS1, PRKCSH, PRKCZ, PRKD1, PRKD2, PRKD3, PRKD3-DT, PRKDC, PRKN, PRKRA, PRKRIP1, PRM3, PRMT1, PRMT2, PRMT2IP, PRMT3,
PRMT6, PROCA1, PRODH2, PROS1, PROSER2, PROSER2-AS1, PROSER3, PROX1, PROX1-AS1, PRPF3, PRPF31, PRPF39, PRPF39-DT, PRPF4, PRPF40A, PRPF40B, PRPF6, PRPH, PRPS1, PRPSAP1, PRPSAP2, PRR11, PRR12, PRR13, PRR14,
PRR29, PRR3, PRR5, PRR7, PRRC2B, PRRC2C, PRRG2, PRRT1, PRSS16, PRSS21, PRSS23, PRSS27, PRTFDC1, PRUNE1, PRUNE2, PRXL2B, PSCA, PSD2, PSD4, PSENEN, PSMA1, PSMA3-AS1, PSMA4, PSMA6, PSMA7,
PSMB10, PSMB3, PSMB5, PSMB9, PSMC2, PSMC5, PSMC6, PSMD10, PSMD11, PSMD14, PSMD2, PSMD3, PSMD4, PSMD6, PSMD7, PSMD8, PSMD9, PSME1, PSME2, PSME3, PSMF1, PSMG1, PSMG4, PSORS1C1, PSPH,
PSRC1, PSTPIP2, PTAR1, PTBP1, PTBP3, PTCD1, PTCD3, PTCH1, PTDSS2, PTEN, PTENP1, PTENP1-AS, PTGDR2, PTGDS, PTGER1, PTGER3, PTGES3, PTGES3L, PTGES3L-AARSD1, PTGR3, PTGS1, PTGS2, PTH2R, PTHLH, PTK2,
PTK6, PTK7, PTMA, PTMS, PTOV1, PTOV1-AS1, PTP4A1, PTP4A3, PTPA, PTPMT1, PTPN12, PTPN2, PTPN21, PTPN23, PTPN23-DT, PTPN4, PTPN7, PTPN9, PTPRA, PTPRE, PTPRH, PTPRJ, PTPRN, PTPRN2, PTPRS,
PTPRU, PTRHD1, PTTG1IP, PTX3, PUF60, PUM1, PUM2, PUM3, PURA, PURB, PUS1, PUS10, PUS3, PUSL1, PVT1, PWWP2A, PWWP2B, PXK, PXMP2, PXMP4, PXN, PXN-AS1, PYCR2, PYROXD1, PYROXD2,
QARS1, QDPR, QKI, QPCTL, QPRT, QRICH1, QRSL1, QSER1, QSOX1, QSOX2, QTMAN, QTRT1, QTRT2, R3HCC1, R3HCC1L, R3HDM1, R3HDM2, R3HDM2-DT, RAB11A, RAB11B, RAB11B-AS1, RAB11FIP1, RAB11FIP2, RAB12, RAB13,
RAB1A, RAB1B, RAB21, RAB24, RAB27A, RAB29, RAB2A, RAB2B, RAB30, RAB30-DT, RAB32, RAB33B, RAB33B-AS1, RAB35, RAB35-AS1, RAB39A, RAB3A, RAB3D, RAB3GAP1, RAB3GAP2, RAB3IL1, RAB40C, RAB42, RAB4A-AS1, RAB4B,
RAB5A, RAB5B, RAB5C, RAB5IF, RAB6A, RAB6B, RAB7A, RAB7B, RAB8A, RAB8B, RABAC1, RABEP1, RABEP2, RABEPK, RABGAP1, RABGAP1L, RABGAP1L-DT, RABGEF1, RABGGTA, RABL6, RAC1, RACGAP1, RACK1, RAD1, RAD17,
RAD18, RAD21, RAD21-AS1, RAD23A, RAD23B, RAD50, RAD51AP2, RAD52, RAD54L, RAD9A, RAD9B, RADIL, RAET1K, RAF1, RAG1, RAI14, RALA, RALB, RALBP1, RALGDS, RAMACL, RANBP1, RANBP10, RANBP2, RANGAP1,
RAP1B, RAP1GAP, RAP1GDS1, RAP2B, RAP2C, RAP2C-AS1, RAPGEF1, RAPGEF3, RAPGEF6, RAPGEFL1, RAPH1, RARA, RARG, RARS1, RASA1, RASA4, RASA4B, RASAL1, RASAL2, RASAL2-AS1, RASD1, RASGRP2, RASGRP4, RASIP1, RASL10B,
RASSF1, RASSF1-AS1, RASSF3, RASSF3-AS1, RASSF4, RASSF5, RASSF7, RAVER2, RB1, RB1-DT, RB1CC1, RBBP4, RBBP5, RBBP6, RBBP7, RBBP8, RBFOX2, RBKS, RBL1, RBL2, RBM10, RBM12, RBM12B, RBM12B-DT, RBM14,
RBM14-RBM4, RBM15, RBM15-AS1, RBM15B, RBM17, RBM18, RBM19, RBM22, RBM25, RBM26, RBM26-AS1, RBM28, RBM3, RBM33-DT, RBM38, RBM39, RBM4, RBM42, RBM45, RBM47, RBM48, RBM5, RBM6, RBM7, RBMS1,
RBMX, RBPJ, RC3H1-DT, RC3H2, RCAN1, RCC1, RCC2, RCCD1, RCE1, RCHY1, RCN1, RCN3, RCOR1, RCOR2, RCOR3, RCSD1, RDH10, RDH10-AS1, RDH13, RDH14, RDM1, REDIC1, REEP2, REEP4, REEP5

Factor: ZNF148 (zinc finger protein 148)
